PMC9742535-DataSheet3.xls-figure8 worksheet-Figure 8A Interaction Of RIOK2 With Other Proteins From STRING Database RIOK2
Homo sapiens, Enrichr library Rummagene kinases

Study: PMC9742535
Set type: gene sets mined from supplementary tables of open-access papers
Resource: https://rummagene.com/

Genes (572):
AAGAB, ACBD3, ACBD6, ACTR10, ACTR6, ADSS2, AGGF1, AHCTF1, AHSA1, AK6, ALKBH1, ANAPC10, ANKHD1, ANKHD1-EIF4EBP3, ANP32A, ANP32CP, AP1AR, AP3B1, AP3S1, AQR, ARCN1, ARF4, ARV1, ASNSD1, ATG10,
ATG12, ATOSA, ATRIP, ATXN3, BCCIP, BDP1, BLZF1, BMS1, BNIP1, BOD1, BOD1L2, BRAP, BRD2, BRD8, BTF3, BUB3, BYSL, CACYBP, CAMLG, CAPRIN1, CBX3, CCAR1, CCDC112, CCDC125, CCDC43,
CCNB1, CCNH, CCT3, CCT8, CDC23, CDC73, CDK5RAP1, CDK7, CEBPZ, CENPH, CEP350, CEP63, CETN3, CHD1, CHD8, CHTOP, CHURC1, CNOT10, CNOT6, CNOT8, COG2, COIL, COMMD10, COMMD3, COPA,
COPB1, COPB2, COPS2, COPS4, COPS5, CPSF2, CPSF6, CRNKL1, CSNK1A1, CSNK1D, CSNK1E, CSNK1G3, CSTF2T, CTCF, CTR9, CUL3, CUL4B, CWC22, CWC27, DAP3, DAXX, DCP2, DDX1, DDX20, DDX39B,
DDX42, DDX50, DDX59, DENR, DHX15, DHX29, DHX9, DIMT1, DNAJA1, DNAJC2, DNAJC7, DNTTIP2, DTWD1, DYNC1LI1, ECD, ECPAS, EFCAB11, EIF1AD, EIF2B3, EIF3J, ELAVL1, ELMOD2, ENSA, ENY2, EOLA1,
EOLA2, EPRS1, ERCC8, ERH, ESCO1, ETF1, EXOSC9, FAF2, FAM114A2, FAM241A, FANCM, FARSB, FAU, FKBP3, FKBP4, FRG1, FUNDC1, FUS, G3BP1, GAR1, GATA3, GEMIN2, GEMIN5, GEMIN6, GFM2,
GGNBP2, GGPS1, GIN1, GLE1, GLMN, GNPAT, GOLGA5, GON4L, GPBP1, GRSF1, GSPT1, GTF2B, GTF2E1, H3-3A, H3-5, HARS1, HARS2, HAT1, HAUS3, HDAC3, HDAC8, HMGN1, HNRNPA1, HNRNPA1L2, HNRNPA1L3,
HNRNPA2B1, HNRNPA3, HNRNPAB, HNRNPC, HNRNPCL1, HNRNPCL2, HNRNPCL4, HNRNPD, HNRNPH2, HNRNPK, HNRNPL, HNRNPM, HNRNPR, HNRNPU, HPF1, HSP90AA1, HSP90AA4P, HSPA4, HSPA9, HYLS1, IARS2, IK, ILF2, INTS12, INTS7,
IPO11, IWS1, KHDRBS1, KIAA0586, KIAA0825, KIAA1143, KIN, KLHL12, KNOP1, KPNB1, KRABD5, KRR1, KTN1, LAS1L, LEO1, LRIF1, LTV1, MACIR, MACO1, MAGED2, MAGOHB, MATR3, MCTS1, MED7, METTL18,
METTL6, MFAP1, MLH1, MNAT1, MORF4L2, MPHOSPH10, MRFAP1, MRFAP1L1, MRM2, MRPL17, MRPL22, MRPL30, MRPL39, MRPS18C, MRPS27, MRPS7, MSH3, MTA3, MTERF3, MTREX, MTX3, NAP1L4, NBN, NCOA5, NDUFAF2,
NGDN, NIPBL, NKAP, NOB1, NOC3L, NOL10, NOL11, NOL7, NOL8, NOP58, NPM1, NRDC, NSA2, NUCLEOLIN, NUP133, NUP43, NVL, ODF2, ODR4, ORC3, OSTC, PAGR1, PAIP2, PALB2, PANK3,
PARN, PBDC1, PCM1, PDCL3, PEX11B, PFDN1, PGGT1B, PHAX, PHF14, PIK3C3, PIK3R3, PLAA, PNO1, POC5, POLR3E, POLR3K, PPID, PPIL4, PPP2R5E, PPP4R3A, PPP6C, PRCC, PRPF39, PRRC1, PSMA2,
PSMA3, PSMA4, PSMC6, PSMD12, PSMD5, PSMD6, PSME4, PSPC1, PTCD2, PTGES3, PTP4A2, PTPRF, PWP1, RABEP1, RABIF, RACK1, RAD17, RAD18, RAD50, RAD51C, RAMAC, RAMACL, RARS1, RBBP5, RBM18,
RBM22, RBM27, RBM34, RBM4, RBM45, RBMX, RDH14, REEP5, RIOK2, RIOX1, RNF40, RPAP2, RPAP3, RPF1, RPF2, RPL10A, RPL11, RPL12, RPL13, RPL14, RPL15, RPL18, RPL18A, RPL19, RPL21,
RPL22, RPL23, RPL23A, RPL24, RPL27A, RPL30, RPL31, RPL32, RPL37A, RPL37AP8, RPL38, RPL4, RPL5, RPL6, RPL7, RPL7A, RPL8, RPL9, RPLP1, RPS10, RPS11, RPS12, RPS13, RPS14, RPS15,
RPS15A, RPS16, RPS17, RPS18, RPS19, RPS2, RPS20, RPS21, RPS23, RPS24, RPS25, RPS26, RPS26P11, RPS27, RPS27A, RPS28, RPS29, RPS3, RPS3A, RPS4X, RPS5, RPS6, RPS7, RPS8, RPS9,
RPSA, RPSA2, RRM1, RRN3, RRN3P2, RRP15, RRP8, RSL1D1, RSL24D1, RSRC2, RTRAF, RUFY1, RWDD1, SAAL1, SAP30L, SAR1A, SARNP, SCFD1, SCYL3, SEC31A, SEC63, SET, SETSIP, SF3B1, SFPQ,
SH3GLB1, SHQ1, SIRT1, SKIC3, SKIC8, SKP1, SLC30A5, SLC35D4, SLC4A1AP, SLF1, SLU7, SMARCA5, SMARCAL1, SMIM15, SMN1, SMN2, SMU1, SNRNP40, SNRPD3, SNW1, SNX2, SPDL1, SPOPL, SRFBP1, SRP19,
SRP54, SRP9, SRSF1, SRSF3, SRSF6, SRSF7, SSB, SSBP1, STIP1, SUB1, SUCO, SUMO1, SUPT16H, SYAP1, TAF11, TAF12, TAF7, TAF9, TARDBP, TASOR, TBCA, TBCE, TCP1, TFB1M, TFB2M,
THG1L, THOC7, THUMPD3, TIMM17A, TIMM23, TIMM23B, TIMM9, TIPIN, TIPRL, TMA16, TMEM161B, TMEM167A, TNPO1, TP53BP1, TPR, TPRKB, TPTEP2-CSNK1E, TRA2A, TRAPPC13, TRIAP1, TRIP11, TRIP4, TRMT1L, TRMT5, TSLIG3B,
TSNAX, TTC1, TTC27, TTC4, TTF1, TXNDC9, UBE2B, UBE2D2, UBE2I, UBE2K, UBE2V2, UBFD1, UBLCP1, UBR5, UBR7, UBTD2, UCHL5, UHMK1, UIMC1, UPRT, USP16, USP47, USP7, UTP14A, UTP14C,
UTP15, UTP3, UTP6, VIRMA, VPS45, WAPL, WDR36, WDR41, WDR55, WDR75, WDR89, XBP1, XRCC5, XTBD1, YARS2, YIPF5, YME1L1, YTHDC2, YTHDF2, YY1, YY1AP1, ZBTB2, ZBTB41, ZC3H14, ZC3H15,
ZC3H7A, ZCCHC10, ZCCHC9, ZFP62, ZMAT2, ZNF143, ZNF174, ZNF184, ZNF263, ZNF281, ZNF354A, ZNF410, ZNF638, ZNG1A, ZNG1B, ZNG1C, ZNG1E, ZNG1F, ZRSR2, ZRSR2P1, ZUP1, ZW10
